Organism: Saccharomyces cerevisiae S288C
Source: Alliance of Genome Resources disease annotations
Evidence codes: IEA electronic annotation

Associated genes (2):
- HEH2 (Heh2p): implicated via orthology, IEA based on LEMD2 (Hsa)
- SRC1 (Src1p): implicated via orthology, IEA based on LEMD2 (Hsa)

Disease: cataract 46 juvenile-onset
A cataract that has material basis in homozygous mutation in the LEMD2 gene on chromosome 6p21.
Identifier: DOID:0110243
Synonyms: cataract, Hutterite type; CTRCT46; juvenilae cataract Hutterite type; juvenile cataract, Hutterite type; juvenile-onset cataract-46 with or without arrhythmic cardiomyopathy
Parent terms: is a autosomal recessive disease; is a cataract
